Organism: Homo sapiens
Source: miEAA, miRPathDB GO Biological process mature

microRNAs (1):
- hsa-miR-34a-5p

microRNA set: negative regulation of endoplasmic reticulum calcium ion concentration
